Gene list: ctss
Organism: Homo sapiens
Source: Harmonizome dataset GeneRIF Biological Term Annotations
Set type: biological term
Association: gene-biological term associations from literature-supported statements describing functions of genes
Measurement: association by literature curation
cathepsin S. The protein encoded by this gene, a member of the peptidase C1 family, is a lysosomal cysteine proteinase that may participate in the degradation of antigenic proteins to peptides for presentation on MHC class II molecules. The encoded protein can function as an elastase over a broad pH range in alveolar macrophages. Alternatively spliced transcript variants encoding distinct isoforms have been found for this gene. [provided by RefSeq, Dec 2010] (NCBI Entrez Gene Database, 1520)

Genes (5):
- CTCF (CCCTC-binding factor)
- CTSS (cathepsin S)
- APOA1 (apolipoprotein A1)
- CD40 (CD40 molecule)
- BAX (BCL2 associated X, apoptosis regulator)
